Organism: Mus musculus
Source: Enrichr library ENCODE Histone Modifications 2015
Set type: genes marked by a histone modification in a cell type, from ChIP-seq
Resource: http://genome.ucsc.edu/ENCODE/downloads.html

Genes (2000):
Gpank1, Nudt4, Raver1, Tmem221, Sanbr, Top3b, AU040320, Lrpprc, Vta1, Spns3, Rbm48, Ajuba, Sec13, Mtx2, Rabepk, H4c8, Rbm10, Cyfip1, Arhgef15, Sf3b6, Plpbp, Slfn1, Ccdc61, Churc1, Mir21a,
Rexo2, Selenop, Ikzf5, Nadsyn1, Phf11, Zfp160, A430033K04Rik, Pkd2, Ypel1, Gatc, Commd6, Ninj1, Pde12, Ipo5, Mmab, Zbtb17, Slc7a11, Eci2, Eif1ad, B930059L03Rik, Prcc, Ubl3, Slc29a3, Ube2z, Fbxl4,
C87436, Fam3c, Cenpk, Rab29, Pdcd10, Sema6d, Faap24, Bcl9l, Trmt10a, E130304I02Rik, Agbl3, Dhx38, Orc6, Polr3d, Cyp51, Spart, BC064078, Map3k2, Nipal3, Exosc10, Capn2, Abcf1, Mier1, Phf7, Errfi1,
Mms19, Ddt, Zfp563, Taf9, Rp2, Ramp1, Tent2, Ppme1, Usp27x, 4632428C04Rik, Cep19, Ubxn2a, BC031181, Med30, Zkscan3, Copa, Tspan31, Polr2j, Ifi209, Lrig2, Cep70, Idi1, Ern1, Krit1, 1700037C18Rik,
Rab19, Hhipl1, Zfp935, Timm10b, Nfatc2ip, Mir5133, Lyset, Pitpnb, Taco1, Riok1, 6230400D17Rik, Cox19, 1110038F14Rik, Oas1b, Rbm12, Parp10, C030016D13Rik, Vps4a, Snapc2, Ndufs1, Noazfp, Polr2h, Snapc3, 2810025M15Rik, Lims2,
Bhlhe41, Echdc1, Nicn1, Dnaaf9, Skap2, H2ac11, Nceh1, St8sia6, Id4, Snrnp200, Dnajc10, Gpr18, Chtf8, Nt5dc1, Ferry3, G530011O06Rik, Txndc9, Nxpe4, Brf1, Crot, Dbr1, Epb41l4aos, Minpp1, Pcyt2, Nudt2,
Zfp764l1, Ubxn8, Pccb, Syne2, Suz12, Casp3, Mcrs1, Cox16, Fhit, Crebl2, Tbl2, Dnajc16, Fdx1, Tpm2, Dnajc21, Rpl32, Ddx31, Tubgcp6, Noc4l, Ghdc, Snrnp70, Zcchc10, Card11, Sec61g, Ms4a7,
Otud7b, Knl1, Ncoa5, Stimate, Kmo, Rrp36, Tmem68, Phlpp1, Pcmtd2, Osgepl1, 9230116N13Rik, Nckap1l, Ssh2, Sgms1, Dhx30, Slc36a4, Klhl28, Babam2, Dctn4, Appbp2, Ipo7, Chpf, Ehd2, Tmem176b, Wbp4,
Dis3l2, Rab4a, Zfp503, Mir1932, Rrp12, Fbxw10, Mtnap1, Atf6, Col1a1, Zfp429, Ino80dos, Mir223, Usp7, Arl6ip4, Golph3, Cyb5b, Myl6b, Ercc1, Acp3, Mospd1, 2610008E11Rik, Rfc3, Smap2, Snu13, Smim8,
AF251705, Ints9, Gm13031, Tmed8, Cipc, Tpp1, Ybey, Zbtb21, Phtf1, Ms4a4d, Snapin, Rnaseh2b, Spi1, A330023F24Rik, Magoh, Ccdc138, Nudt5, Polr2i, Dmac2, Nol10, Btbd9, Rce1, Mmadhc, P2ry12, Arhgap24,
Ip6k2, Aaas, Gmppb, Aatf, Ilf2, Endog, Slc35a4, Zscan26, 2310010J17Rik, Brf2, Zfp366, Pih1d1, Ndufab1, Flot1, Far1, Trp53i13, Immp1l, Endod1, Timm17b, Trp53bp1, Tpgs1, Mirlet7i, Thtpa, Zfp963, Ppp2r1a,
Zfp712, Mad2l2, AI504432, Rsad1, Rnf103, 4833420G17Rik, Epm2a, Stard6, Pet117, Marveld2, Kremen1, Carf, Snrnp35, Fam174c, Med16, Cbx8, Thoc6, Eif2s3y, Rwdd2b, Copb1, Cyp20a1, Nod1, Zcchc17, Foxred1, Nup205,
Fkbp4, Rab2a, Idh3a, Runx1, Bccip, Tlr12, Rab11fip5, Per3, Klhl12, Rgp1, Gde1, Vhl, Dync1li1, Atf7, Mtcp1, Mindy4, Serpinb9, Pon2, Phf1, Nr1h3, BC017158, Stamos, Psmd10, Neurl3, Atg4a,
Bckdha, Nfrkb, Zfp91, Coq5, Stk4, Aggf1, Eef1akmt2, Rab18, Il18bp, Fbxo7, Cops2, Ebna1bp2, Tusc3, Nedd8, Cwf19l1, Dym, Kti12, Litaf, Rab6a, Frmd6, Zfp668, Tigd3, Ap4e1, Maip1, Sec61b,
Surf2, Treml2, Slc25a3, Pdcl3, Prxl2c, Spata6l, E130308A19Rik, Wbp1l, Psmc5, Tnfsf8, Smim7, Suclg1, Hnrnph3, BC005561, Dyrk2, Bbs4, Ntaq1, Tatdn1, Ssr3, Stxbp5, Eeig1, Socs4, Usp10, Bloc1s5, Hccs,
Rmi2, Armc10, Gm9895, Prpf38b, Sdhaf4, Irak1bp1, Stub1, Neurl2, Lgmn, Gprc5c, Ttc32, Pomt2, Abca9, Pcid2, Sigmar1, Actn4, Spcs1, Clcn6, Flt3l, Eif3c, Sephs2, Lysmd3, Pbdc1, Tmem11, Srprb,
Rxylt1, Sgms1os1, Dhodh, Vps52, Dennd4a, Dtx3l, Inafm1, Tril, Derl1, Glul, Adat2, Ndufa1, Ticam1, Pop1, Elp6, Tacc3, B3gat3, Smg7, Tab1, Hbb-b1, Slc38a6, Commd2, Metrnl, Lrrc41, Med1,
Gipc1, Mfn2, Mterf2, Csnk2a2, Sult1a1, Unkl, Elmo3, Anxa1, Rab27a, Gm4285, Tgfbrap1, Tbc1d4, Prpf38a, Agfg1, Rpe, Napg, Actrt3, Pcmt1, Kdm6a, Rabggta, Ufsp1, Lrmda, Cox11, 5730405O15Rik, Bub3,
Copb2, Zbtb44, Casp7, 1700065D16Rik, Dram1, Rbck1, Golga3, Trmt2b, Paxbp1, Spopl, Mertk, Shld2, Creb3l2, Sirpa, Gm12250, Slc41a1, Rcan3, Snx15, Rab21, Pdia6, Ppp1r13b, Tmem185b, Mapk1, Uqcc1, Urgcp,
Casp1, 5730455P16Rik, Pyroxd1, Klrb1c, Chmp2b, Fmnl1, Tent4b, Acox1, Thoc3, Tyw5, Zfp383, Tmem258, Ndufb8, Rwdd3, Acot2, Grina, Otud5, G6pdx, Chd1l, Antxr1, Thada, Nkx3-2, Ddx19a, Zfp280b, Zfp870,
Wfdc17, Utp11, Dedd, Kctd21, A730008H23Rik, Mrps18c, Ascc2, Vcpkmt, St6galnac3, Susd1, A330035P11Rik, Fbxl12os, Nenf, Usp1, Rnf10, Selenoo, Vps37c, Kat14, Smcr8, Parp14, Pitpnc1, Dhx33, Gtf2f1, Snhg7, Siah1a,
Commd7, Mtr, Optn, Adamts10, Brk1, Ap5b1, Ndst2, Psmg1, BC053749, Nlrp1b, Prelp, Drg1, Pi4kb, Parp2, Spag1, Nhej1, Sec24b, Dtx2, Med17, Kidins220, Eif5a, Cep41, Gbp2, Wdr12, Cog3,
Mmgt1, Hus1, Raly, Dnaaf4, Parail, Bscl2, Wdr91, Lancl1, Golim4, Agbl1, Itpripl1, Tfpt, Mkrn1, Vrk3, Lrrc27, Mcmbp, Wac, Cyp27a1, Pxdc1, Rsad2, Gapdh, Smdt1, Suds3, Zswim9, Zbtb48,
Lynx1, Tpgs2, Sh3bp5, Aldh9a1, Cpped1, Psmb4, Mrps11, Mrpl14, Bin3, Zbtb14, Shq1, Rps8, Gdi1, AW209491, Gba2, Psmb1, Clip3, Mpdz, H3c11, Arid4b, Slf1, Grpel1, Pkia, Kat5, Naa16,
Cnot9, Prr12, Gnpnat1, Zfp414, Surf6, Nagk, Arl6, Sardh, Kdm1a, Zfp389, Cep89, Ppm1g, Hspa4l, Znrf1, Ppp1r12b, Osbp, Telo2, Uqcrq, Ctdsp2, Gsdmd, Rad23a, Tomm34, Ppat, Armh3, Ggcx,
Pgm2, Psma5, Trim27, Coq9, Gsto2, Gtf3c1, Slc16a6, Elp1, Cenpo, Wdr70, Hscb, Ruvbl2, 4933432I03Rik, Nudcd1, Vps28, Ptges3l, Srgn, Kptn, Abhd16a, Ndc1, Prpf18, Brpf3, Zkscan8, Cebpz, Phf11b,
Exoc1, Arfip1, Cbr4, Rps17, Dlc1, Hint3, Edc4, Atox1, Qrich1, Cd1d1, Arhgap10, Lmtk2, 3110001I22RIK, Dph7, Stoml2, Mcoln3, Gm14379, Cdkl4, 4930417O13Rik, Mblac1, Hif1an, C130060C02Rik, Nsun2, Srxn1, Gpr55,
Il1rl2, Ofd1, Wdr48, Pdha1, Tlr2, Zfhx3, Psme1, Apc, Mir330, Zfpl1, Fahd1, Invs, Tmem14a, Smarcad1, Runx2, Snx16, Mtbp, Tex2, Zfp13, Dcun1d2, Tmem209, Tbl1x, Mrpl43, Srsf7, Il2rb,
Cenpm, Nudt19, Ighmbp2, Mrpl2, Cfap96, Eef1akmt1, Lyrm2, Zfp790, Ttc38, 4930555B11Rik, Fzr1, Irf2bp1, Jam2, Cpeb2, Cul7, Maff, Ctbs, Cfap77, Acvr2b, Acox3, Mrpl42, F420014N23Rik, Zfp953, Eif2s3x, H2ac4,
Prxl2b, Fbxo17, Btbd10, Top2b, Prxl2a, Cetn3, Gabpb2, C1rl, Zfp770, Snip1, Rexo4, Edem3, 2500004C02Rik, Mien1, Kat6a, Slc25a46, Zfp607b, Isyna1, Letm1, Senp3, Hjurp, Pdcd2l, Dnajc2, Lrig1, Slc25a17,
Mapk1ip1l, Tor1b, Tnrc6a, Cd79a, Ppp1r35, Tbl3, Cpne1, Lpcat1, Bcat2, Zfp142, Tom1l2, Pcnx3, Ankrd39, Ccdc126, Nol12, Ccdc18, Rybp, Fam227a, Rab5c, Brd7, Ift70b, Lrrc20, Exo1, Rrp1b, Zfp983,
Rab23, Usp31, Rbsn, Fntb, Wdr44, Mospd3, Glmn, Mlh3, Tsacc, Ubiad1, Mrrf, Nek6, Cpsf2, Hoxb4, Emc9, Cox4i1, Zfp280c, Rbm28, Actr1b, Dglucy, Atf7ip, Polr1h, Mier2, Map1s, Hdac8,
Gm5464, Flt1, Dhdds, Slc25a38, Nme6, Cep120, Tcaf1, 0610040B10Rik, Gcsh, Glcci1, Senp8, Cbx1, Spef2, Lman2, Qpctl, Tap1, Tgoln1, Castor1, Lin37, Pdp2, Nmd3, Kcnk13, B3glct, Cep72, Spry4,
4732416N19Rik, Rasa2, Bpnt2, Rab3ip, Zfp60, Akr1b10, Parvg, Vcf2, H3c6, Natd1, Snrpa1, Shroom3, Zfp456, Vat1, Rc3h2, Plin2, Nostrin, Grap, Atp6v1h, Fam53b, Zfp457, Yju2, Uqcc2, Clec2d, Ksr1,
Mir199b, 2410006H16Rik, Fbxl15, Cxcl1, Toe1, Chmp7, Golm1, Gimap3, Sptb, Mrpl9, Sub1, Ggnbp1, Crcp, Ssh1, Zpbp2, RAB1, Ccnk, Snhg10, Haus2, Ube2q2, Ptpn21, Wapl, Thap3, Zfx, Nup93,
Denr, Ube2r2, Pelp1, Atp11c, Armc8, Haghl, Mapkapk5, Slfn9, Kitl, Akap8l, Uba6, Rfc1, Aldh6a1, Gbf1, Pigo, Itfg1, Ptpre, Pcgf6, Flad1, Gemin7, Klc1, Siah2, Actr1a, 5730522E02Rik, Zfp85,
Rasl11b, Mib1, Slc9a1, Zfp251, Nat10, Aptx, Uggt1, Trp53inp2, Cirbp, Pex6, Ralgapb, Zfp839, Polr1d, Polr2e, Fasn, Dock2, Vps13c, Mrpl24, Ptprm, Cyb561d1, 1810009A15Rik, Synj1, Cfap298, Pgbd1, Zfp868,
Utp15, Gm10033, Eif3f, Nin, Rnls, Tfcp2, Itga3, Zc3h11a, Mief1, Phpt1, Mfge8, Fam98b, Becn1, Emc3, Lrrc14, Lamc1, H2ac21, Mrpl58, Cnot3, Pih1d2, Cxxc1, Primpol, Mir5132, Cdc123, Tnk2,
Leng8, Olfml1, Zfp956, Slc25a53, Cops6, Zfp410, Ttll7, Abt1, Atp5mc2, Eef1d, Tnfrsf14, H2-Q4, Zfp568, Ece2, Aig1, Zfp229, Cyb5a, Tgfbr2, Mvp, Fhl4, Rbfa, Txlng, Vti1a, Plpp5, Ypel5,
Cstf2, Psmd6, Gtf2b, Zfp446, Marchf7, Mix23, Txk, Spin1, Serpinb6b, 4930599N23Rik, Mis12, Nlrp1a, Trmt11, Dusp22, Cactin, Ubr2, Gtpbp3, Dnajb6, Uchl3, Colec12, Exosc6, 4930404I05Rik, Ppp2r5e, Psmc6, Slc4a1ap,
Zfp473, Dvl2, Adh5, Dot1l, Ccdc117, Spsb2, Rsu1, Rps27a, Slc9d1, Rps23, Sspn, Smim30, Snrnp27, Nans, Zfp113, Tfb1m, Nmt1, Sh3glb2, Plscr3, Eif4h, Atp6v1e1, Saal1, Mtrf1, Psmg4, Sfxn5,
Itgax, Cab39, Psmd1, Pja2, Mdh2, Bcl2l1, Nmt2, Dpm1, Rnf20, Idua, Fbxo25, Tnpo2, Slc16a3, Fbrsl1, Spink10, H4c14, Ube3d, Flcn, Paics, Dmap1, Zfp397, Pdcd1, Zfp994, 1600010M07Rik, 1700003G18Rik,
Paip2, H2bc9, Stard5, Slc49a4, Klhl36, Nphp4, Pals1, Atp5mj, Smurf2, Cse1l, Dnaaf8, Tmub1, Uba2, Rabl6, Hsbp1, Atg2b, Parp11, Rsl24d1, BC027231, Pop7, Srebf1, Ubqln2, Anapc4, Tnp2, F9,
Chd4, Msrb3, Chchd3, Tial1, Pla2g2c, Nufip1, Izumo1r, Ypel2, Dhfr, Mterf4, Spr, Prr14l, Nol9, Nipbl, Acad11, 4930428O21Rik, 2900060B14Rik, Commd4, Nsun6, Vars1, Gnptab, Tmub2, Gstp1, Aars1, Eif2b1,
Hus1b, Plekha1, Ubtd2, Tlr4, Agap3, Trdmt1, Vps51, Tm2d1, Ggnbp2, Mrfap1, 9430038I01Rik, Prr13, Crybb3, Gm5113, 1700096K18Rik, Crls1, 4933408J17Rik, 9130008F23Rik, Rab1b, Aldh16a1, Kpna3, Gpn3, Zmym4, Nprl3, Utp6,
Dera, Slc35b2, Nudt14, Smim33, Ss18, Hmg20a, 4632415L05Rik, Haao, Rpa2, Atxn10, Klhl18, Tmem50a, Zbtb42, BC021614, Rpl4, Kpnb1, H2-T23, H2ac22, Bbs2, Tnip1, Slc25a10, Vac14, Dmxl2, Slc30a1, Arhgap35,
Fmo5, Gm4532, Paqr8, Rac1, Cyp2j9, Stk11ip, Pyroxd2, Pdik1l, Rpl34, Nrde2, Vrk1, Wasf2, Dcaf1, Kdm4b, Tmem222, Ccdc38, Trmo, Crtc1, Ift46, Hdgfl2, Atg4c, 3110040N11Rik, Prkaa1, Chchd4, Mapk8,
Fcgr4, Mettl18, Il12rb2, Pdss1, B4galt7, Kbtbd12, Arf2, BC096441, Rabep2, Tox4, Ttc1, Mrps5, Mcts1, Smim15, Plcg1, Smg6, Phka2, Actr5, Degs1, Mir1901, Lsm14b, Harbi1, Arhgef5, Nup98, Anapc1,
Tmem62, Slx4ip, Arf4, Tgfbr1, Pomk, Gga2, Mcm6, Tbcb, Smarcd2, Snrpe, Lbr, Ormdl1, Ttf1, Mdm2, Snord104, Xrcc5, Zfp346, Gramd1b, Ankrd27, Mrtfb, Taok1, Tmem87b, Bmi1, Zc3hc1, Cfap36,
Kpna4, Vcl, Guf1, Batf2, Yod1, Selenbp1, Cdkal1, Ank, Thap7, Capns1, Zfp788, Mtmr9, Nemp2, Rpp14, Lrrc57, Pigyl, Dpp9, Slc37a1, Ldaf1, Blcap, Ino80c, Rgl1, Slc14a1, Ggact, Zfp110,
Lmbrd2, Poldip2, Fadd, Efr3a, Pak4, Fbxw11, Zfp558, Zdhhc21, Mepce, Dgcr8, Ddx10, H2bc22, Drg2, Xpa, Gprasp3, Crtc3, Tsfm, Sppl2a, Lyst, Ing4, Tmem183a, Rpl36, Kmt5a, 4930528A17Rik, St3gal6,
Tmem214, Gpr107, Tpr, Mrps17, Arhgap27os3, Zfp54, Tjp1, Mre11a, Myo9a, 1110036E04Rik, Fign, Cggbp1, Tmem127, Gps2, Ppp1r3f, Cox7b, Obi1, Gtf2a1, Atp5pf, Ing5, Ndufa8, Traf6, Tcf7l2, Paf1, Gm16845,
Dedd2, Pgm1, Batf, Pmaip1, Stx17, Trio, Pdlim7, Rcor3, Dmac1, Rbm4, Scrn2, Metap1, Sys1, Adcy5, Heatr5b, AI314180, Rsl1d1, Ifi27l2a, Ncbp1, Txndc17, Mapk7, Zfp715, Arhgap28, Uxt, Taf15,
Meaf6, Timm17a, Cr1l, Plekhh2, Fxyd1, Gm14634, Sox12, Nek7, 1700101I11Rik, Lpcat3, Stat2, Phospho2, Hddc3, 4930429B21Rik, Mppe1, Naaa, 1700120C14Rik, Rbm17, 3830408C21Rik, Ccr1, Zfp26, 2210016L21Rik, Cdc5l, Snx27, 2310001K24Rik,
Agpat2, Bsdc1, Alkbh5, Ahr, Mrps30, Adi1, Dnah1, Apold1, Sumo3, Vps39, Rbm34, Efl1, Ago1, Vav2, Cyb5d2, Sfswap, Zbtb45, Btd, Sash1, Cenpt, Ppie, Prkra, Prr14, Ppp6r1, Rpl35a,
Galc, H2bc12, Fam133b, Sec24c, Il9r, Stpg2, Cdk5rap1, Siae, Ptpmt1, Stk39, Aste1, Arhgap25, Ensa, Nudt18, Ralgapa2, Eif4enif1, Nedd9, Snrpg, Iftap, Krtcap2, Pnrc2, Vkorc1, Parg, Senp1, Tpcn1,
Parp12, Wnk1, Abraxas1, Hhat, Sox7, Smad4, Gxylt1, Trmt10c, Naxe, 1110038B12Rik, Commd1, Pxmp4, Ifit1bl2, Mrps18a, Stard4, Cask, Tnfrsf18, AY074887, Ttll4, Ddx46, Ndufb2, Mcm3ap, Cmtr2, Gpr155, Pecam1,
Itfg2, Tnfsf10, Mfap1b, Angptl4, Emd, Rdh12, Trim44, Mir1931, Pde6d, Rnf2, Helz, Tsku, Slc25a4, Cd180, Mtrr, Mtmr4, P2ry14, Npat, Asb6, Ptpra, Ssr2, Nbr1, Hilpda, Abcc9, Clhc1,
Rpn2, Rgs19, Mcam, Srgap2, Gdap2, Mir503hg, Pfdn1, Taf5l, Snrpd1, Gstcd, Mon1b, Fv1, Phc1, Fam110d, Abhd2, Polr3b, Gins1, Ap3m1, Csf2ra, Tada1, Rnf113a1, Ttc39c, Ssrp1, Zfp65, Dennd11,
Iffo1, Pex14, Med13l, Klhl23, Gemin6, U05342, Rpl22, Srf, H2-Aa, Ccdc97, Orai1, Ythdc1, Spcs2, Usp39, Poc1a, Ptrh2, Lars1, Naglu, Brd9, Usf3, Gng11, Rock2, Ccnt1, Btk, Elf1,
Nexn, Ibtk, Ptcd2, Rbms1, Xpo6, Spata17, Cuta, E2f5, Acyp2, Bloc1s3, Ccne2, Nkiras2, Hcfc2, Hbb-b2, Cnst, Hspb9, Gm15545, Ears2, Zfp974, Zfp335, Rsrp1, Ndufa11, Itm2b, Inppl1, Vim,
Rmi1, Rnf138, Eaf2, Ubc, Gemin8, Zfp945, Ythdc2, Erap1, Mkks, Myg1, Agfg2, Dok3, Ppp4c, Atp1b1, Ldlrad3, Thumpd1, Tmx1, Ccdc14, Polr2d, Tgm2, Ppp1r37, Nckap1, Tssc4, Dpp8, Hnrnph2,
Arhgef2, Tmem161b, Pick1, H3c2, Kbtbd7, Tmtc2, Capn10, Mast2, Cenpl, Dnaja2, Gm6787, Prpf3, Rnh1, Coq7, Pak1ip1, Nudt8, 4930539J05Rik, Nrdc, Galk1, Tbce, Gm16938, Cd46, Dnajc17, Nhp2, Eid2,
Lemd3, Sh3tc1, Dffb, Armc6, Atg4b, Srbd1, Sp2, H3c13, Tmbim1, Grk3, Smad1, Zbtb16, Gnptg, Atxn1l, Arf3, Tep1, Zbtb43, Rheb, Arid3a, Rprd2, Cfb, Tmem234, Fkbp3, Klhl6, Nup50,
Vps54, Rxrb, Dhx37, Slc41a2, H2ax, Ubxn1, Dcps, Setmar, Odf2l, Zfp783, Ficd, Arsg, Entrep3, Zfyve16, Hexa, Uros, Camkmt, Ankub1, Stk35os1, AI847159, Enox2, Dctn1, Gpatch2, Sppl3, Alpk1,
Ube2d2a, C2cd5, Tspan14, Rem1, Topors, Soat2, Dus1l, Sirt3, Rps6ka5, Pdk2, H3c4, Nup85, Prkcsh, Dnttip2, Zmynd15, Cd28, Stra6l, Snord49b, Ergic2, Fbxl6, Setd2, Aar2, Inpp5a, Hic2, Hemk1,
Mdm4, Ccdc9, Frs2, Pts, Arl14ep, Gngt2, Gm10791, Hps5, Tubb2a, Trappc6b, Ebpl, Irf4, Oga, Hspg2, Tmem71, Sidt1, Sash3, Fkbpl, Mfsd1, Ywhaz, 2610306M01Rik, Rad18, Mir144, Vps25, Smyd3,
BC026590, Idh3g, Pgghg, Irak4, Klrd1, Siglecg, Myo5a, Ammecr1, Gm9920, Plk4, Pdzd11, Rnf181, Tmem243, Zfp871, Btbd7, Plekho2, Cdca4, Nopchap1, Mfap1a, Faap20, Commd10, Zfp607a, Plekhh3, Ino80b, BC100451,
Rbm22, Crim1, 0610039K10Rik, Gtf2a2, Mageb3, Jkamp, Ccdc122, Gm10549, Zcchc2, Exoc2, 9330151L19Rik, Sla2, Cnbd2, Nol8, Ppm1f, Oxld1, Sae1, Man2c1, Extl3, Oxa1l, Tsc1, Nat8f4, Fbxo8, Gabarapl1, Rpp25l,
Il12rb1, Sord, Echdc3, Gch1, Cdc37l1, Mtif2, Zfp322a, Fzd5, Mllt1, Sh2b3, Vangl2, Alg14, Osbpl7, Mpzl3, Zc3h15, Hsh2d, Naa20, Dda1, Zbed3, Lsm12, Scyl2, Get3, Mir199a-2, Imp3, Magohb,
Ehhadh, Clic1, Aimp1, Cdc37, Alkbh2, Trim23, Mir5122, Ehmt1, Sbno1, Rtl6, Ctc1, Ice2, Ech1, Tpd52l2, Arid3b, Actr6, Mrps15, Acp5, Art2a, Dph6, Zfyve19, Zfp82, Zfp784, Pak2, Rer1,
Slc33a2, Phactr4, Pcgf1, Cage1, Cnr1, Mrps14, Zup1, Ccr9, Ap3d1, Rbm8a, Ywhab, Hcfc1r1, Ccdc88a, Snw1, Tspan13, Smim13, Rint1, Snora78, Dnajc1, Cnpy4, BC028528, Zfp619, Yrdc, Sfn, Ywhaq,
Crnkl1, Mbd1, Bkgd, Nup214, Eef1b2, Naca, Pole4, Khnyn, BC029722, Mxd1, Zfas1, Hcst, Dnajc11, Zfp523, Ndfip1, Gusb, Gbp5, Polh, Cisd2, Tex22, Pacc1, Ctse, Tns3, Pmf1, Surf1,
Pdk4, Rccd1, Ddx23, Gm6644, Czib, Mapre2, Aifm1, Ankrd54, Mir1893, Cul2, Dlat, Slc38a1, Ints1, Ifrd1, Jdp2, Arpc4, Pramel12, Abcb10, Ube2d3, 1700056E22Rik, Accs, Polr3gl, Tnfsf12, Rab10os, Top3a,
Cd40lg, Tbc1d13, Pik3r4, Atg12, Ndufaf8, Tnrc6c, Zkscan6, Rab11fip2, Znfx1, Tprkb, Manea, Wipi1, Cep15, Stxbp2, Nck1, Zbtb33, 2900005J15Rik, Zfat, Zfp760, Det1, Foxp4, Pigp, Pik3c3, Ddit4, Nob1,
Med11, Kif1b, Zfp846, Trp53inp1, Ogfod3, Gnai3, Pced1b, H2bc15, Gm20257, Klhl20, Zfp180, Arhgdib, Snx3, A930007I19Rik, Dnajb4, Nek8, Fxn, Scaf4, Rbm3os, Alg9, Tmbim4, Cdyl2, Kbtbd6, Kansl2, Tapt1,
Btbd8, Rsl1, Trim28, Bysl, H2ac8, Psma4, Pnkp, Snx4, Vma22, Ddx27, Sugp2, Tspo, Smpd2, Usp24, Il7, Rnf19b, Nrbp1, Bola1, Atcayos, Zbed5-ps, Taok2, Tmem170, Edc3, Eps15, Nr1h2,
Oas3, Ppp2r3c, Twf1, Alg12, Copg2, Fnbp1l, Polr1g, Nrip1, Adipor1, Impact, Rps9, Mrps7, Naga, Cep162, Zmpste24, Gnpda2, Pola1, Sptlc2, Septin6, Ppp1r16a, Psmd12, Lpxn, Apeh, Sdhaf3, Stap1,
Gtf2f2, Cemip2, Lppos, Lemd2, Xpo1, Ndufa9, Ube3c, 4930455D15Rik, Fbxl3, Mturn, Sugp1, Ly6d, AU019823, Wdfy3, Pkd2l2, Snapc1, Slc35e2, BC023829, Rhob, H2bc7, BC003331, Shisa5, Cwc27, Zdhhc7, Pim3,
Polr1e, T2, Commd3, Mcemp1, Gem, Nsun3, Ube2e3, Abi3, Zmat3, N4bp2l1, Acy3, Rnf141, Fra10ac1, Nuak2, Map2k5, Aldh4a1, Aco1, Prkar1a, Leng1, Rfng, Atp6v0b, Stt3b, Il5ra, Opn3, Cd226

Gene set: H3K27ac spleen mm9
